Organism: Mus musculus (genes given as human orthologs)
Source: Harmonizome dataset MPO Gene-Phenotype Associations
Set type: phenotype
Association: gene-phenotype associations from phenotyping studies of knockout mice
Measurement: association by various assays depending on phenotype

Genes (37):
- SQSTM1 (sequestosome 1)
- PHF20 (PHD finger protein 20)
- PEDS1 (plasmanylethanolamine desaturase 1)
- C1GALT1 (core 1 synthase, glycoprotein-N-acetylgalactosamine 3-beta-galactosyltransferase 1)
- PRKAB1 (protein kinase AMP-activated non-catalytic subunit beta 1)
- NHP2 (NHP2 ribonucleoprotein)
- WDTC1 (WD and tetratricopeptide repeats 1)
- GP1BA (glycoprotein Ib platelet subunit alpha)
- NBEAL2 (neurobeachin like 2)
- PDLIM1 (PDZ and LIM domain 1)
- AMPD1 (adenosine monophosphate deaminase 1)
- MPIG6B (megakaryocyte and platelet inhibitory receptor G6b)
- RABGGTA (Rab geranylgeranyltransferase subunit alpha)
- AP4E1 (adaptor related protein complex 4 subunit epsilon 1)
- PIK3C2A (phosphatidylinositol-4-phosphate 3-kinase catalytic subunit type 2 alpha)
- PLD1 (phospholipase D1)
- THPO (thrombopoietin)
- ARID4A (AT-rich interaction domain 4A)
- KIT (KIT proto-oncogene, receptor tyrosine kinase)
- SNAP47 (synaptosome associated protein 47)
- METTL24 (methyltransferase like 24)
- BACH2 (BACH transcriptional regulator 2)
- MYSM1 (Myb like, SWIRM and MPN domains 1)
- ST3GAL4 (ST3 beta-galactoside alpha-2,3-sialyltransferase 4)
- ABCG5 (ATP binding cassette subfamily G member 5)
- JAK2 (Janus kinase 2)
- FOXP3 (forkhead box P3)
- AHCYL1 (adenosylhomocysteinase like 1)
- WDR37 (WD repeat domain 37)
- GATA1 (GATA binding protein 1)
- PEX3 (peroxisomal biogenesis factor 3)
- MPL (MPL proto-oncogene, thrombopoietin receptor)
- GPR107 (G protein-coupled receptor 107)
- SYTL1 (synaptotagmin like 1)
- ZFPM1 (zinc finger protein, FOG family member 1)
- SLC25A21 (solute carrier family 25 member 21)
- GP1BB (glycoprotein Ib platelet subunit beta)

Gene list: increased mean platelet volume
Average platelet volume above the upper limit of the normal reference interval. (Human Phenotype Ontology, HP_0011877)
Link: http://www.informatics.jax.org/searches/Phat.cgi?id=MP:0002599
